Organism: Saccharomyces cerevisiae S288C
Source: Gene Ontology annotations
Aspect: molecular function
Evidence codes: IEA electronic annotation

Genes annotated directly: enables, IEA (7):
GPM3, GPM2, PRM15, PCM1, GPM1, PGM2, PGM1

Further genes annotated to more specific terms (1):
- SEC53 (phosphomannomutase SEC53)

GO term: intramolecular phosphotransferase activity
Catalysis of the transfer of a phosphate group from one position to another within a single molecule.
Identifier: GO:0016868
Synonyms: intramolecular transferase activity, phosphotransferases; phosphomutase activity; phosphotransferase activity, with regeneration of donors, apparently catalyzing intramolecular transfers
Parent terms: is a intramolecular transferase activity
Child terms with annotated genes: phosphoacetylglucosamine mutase activity (1); phosphoglucomutase activity (2); phosphomannomutase activity (1); phosphoglycerate mutase activity (3); phosphopentomutase activity (1)
